Organism: Homo sapiens
Source: Harmonizome dataset DGIdb Drug Targets 2026
Set type: drug
Association: protein-drug associations by data aggregation and curation
Measurement: association by data aggregation

Genes (21):
SLC23A1, CLCN3, FGF22, AQP9, TAS2R39, ARSA, TAS2R14, GBA1, GAA, ATM, RGS4, RECQL, POLB, HPGD, KDM4E, HSD17B10, CYP2C9, CYP2C19, CYP1A2, NFE2L2, CYP3A4

Gene list: PHLORETIN
A member of the class of dihydrochalcones that is dihydrochalcone substituted by hydroxy groups at positions 4, 2', 4' and 6'. (Chemical Entities of Biological Interest Ontology, CHEBI_17276)
Link: https://dgidb.org/results?searchType=drug&searchTerms=PHLORETIN
